# Myofibroblasts, Pancreas

Organism: Mus musculus
Source: singleCellBase
Tissue: Pancreas

Markers, PMID 31335328 (2):
Acta2, Tagln

Papers: Cellular heterogeneity during Mouse pancreatic ductal adenocarcinoma progression at single-cell resolution
